Rhipicephalus sanguineus: curated Gene Ontology annotations
Source: UniProt-GOA
Evidence codes: IDA direct assay; ISS sequence or structural similarity

negative regulation of chemokine activity (biological process, GO:1900137)
- P0C8E9 (Evasin-4): involved in, IDA PMID:23910450; involved in, IDA PMID:25266725
- P0C8E7 (Evasin-1): involved in, IDA PMID:25266725

venom-mediated perturbation of signal transduction (biological process, GO:0044509)
- P0C8E8 (Evasin-3): involved in, IDA PMID:31235521

C-C chemokine binding (molecular function, GO:0019957)
- P0C8E9: enables, IDA PMID:23910450; enables, IDA PMID:25266725
- P0C8E7: enables, IDA PMID:25266725

C-X-C chemokine binding (molecular function, GO:0019958)
- P0C8E8: enables, IDA PMID:31235521; enables, IDA PMID:31167786

chemokine binding (molecular function, GO:0019956)
- P0C8E7: enables, IDA PMID:20041127

cytochrome-c oxidase activity (molecular function, GO:0004129)
- COII (Cytochrome c oxidase subunit 2): enables, ISS
- COI (Cytochrome c oxidase subunit 1): enables, ISS
- COIII (Cytochrome c oxidase subunit 3): enables, ISS

serine-type endopeptidase inhibitor activity (molecular function, GO:0004867)
- P84555 (Kunitz-type serine protease inhibitor RsTIQ7): enables, IDA PMID:12941299
- P84554 (Kunitz-type serine protease inhibitor RsTIQ2): enables, IDA PMID:12941299
- P84556 (Kunitz-type serine protease inhibitor RsTIS5): enables, IDA PMID:12941299

extracellular region (cellular component, GO:0005576)
- M1NRH7 (Japanin-like-RS): located in, ISS

mitochondrial inner membrane (cellular component, GO:0005743)
- COII: located in, ISS
- MT-CYB (Cytochrome b): located in, ISS
- COI: located in, ISS
- COIII: located in, ISS
